# pigment cell

Organism: Danio rerio
Source: ZFIN single-gene phenotypes, by affected structure or process
Aspect: zebrafish anatomy

Genes whose perturbation gives this phenotype (300):
- abhd11: (quality) abhd11<hi3305Tg> ZDB-PUB-060503-2
- aldoaa: (decreased amount) WT + MO1-aldoaa ZDB-PUB-120510-20
- anh: (quality) anh<m767> (AB) ZDB-PUB-060503-2; (quality) anh<m403> (AB) ZDB-PUB-060503-2; (quality) anh<m149> (AB) ZDB-PUB-060503-2
- arl6ip1: (irregular spatial pattern) AB + MO2-arl6ip1 ZDB-PUB-090105-14; (irregular spatial pattern) AB + MO1-arl6ip1 ZDB-PUB-090105-14
- ase: (irregular spatial pattern) ase<tt269> ZDB-PUB-060503-2
- atoh7 (atonal bHLH transcription factor 7): (quality) atoh7<th241/th241> ZDB-PUB-060503-2
- atp1a1a.1: (quality) atp1a1a.1<to273a/to273a> ZDB-PUB-060503-2; (quality) atp1a1a.1<m273/m273> (AB) ZDB-PUB-060503-2; (quality) atp1a1a.1<m523/m523> (AB) ZDB-PUB-060503-2; 6 more
- atp6ap1b: (quality) atp6ap1b<hi112Tg> ZDB-PUB-060503-2
- atp6ap2 (ATPase H+ transporting accessory protein 2): (quality) atp6ap2<hi3681Tg> ZDB-PUB-060503-2
- atp6v0ca: (quality) atp6v0ca<hi1207Tg> ZDB-PUB-060503-2
- atp6v0d1: (quality) atp6v0d1<hi2188bTg> ZDB-PUB-060503-2
- atp6v1e1b: (patchy) atp6v1e1b<hi577aTg/hi577aTg> ZDB-PUB-020521-9; (quality) atp6v1e1b<hi577aTg> ZDB-PUB-060503-2
- atp6v1f: (quality) atp6v1f<hi1988Tg> ZDB-PUB-060503-2
- atp6v1h (ATPase H+ transporting V1 subunit H): (quality) atp6v1h<hi923Tg> ZDB-PUB-060503-2; (decreased amount) atp6v1h<hi923Tg/hi923Tg> ZDB-PUB-020521-9
- b3galt6: (mislocalised) b3galt6<cmg20/cmg20> ZDB-PUB-201229-37
- bace2: (increased amount) bace2<hu3332/hu3332> (AB) ZDB-PUB-180530-27
- ban: (quality) ban<tf221/tf221> ZDB-PUB-060503-2
- bch: (quality) bch<ti282b/ti282b> ZDB-PUB-060503-2
- bed: (quality) bed<to240> ZDB-PUB-060503-2
- bei: (quality) bei<m104> (AB) ZDB-PUB-060503-2
- bil: (quality) bil<m429> (AB) ZDB-PUB-060503-2
- blc: (quality) blc<th204b/th204b> ZDB-PUB-060503-2; (quality) blc<ty89/ty89> ZDB-PUB-060503-2; (quality) blc<ts23/ts23> ZDB-PUB-060503-2
- bli: (quality) bli<tl240c> ZDB-PUB-060503-2
- blr: (quality) blr<tq262b/tq262b> ZDB-PUB-060503-2; (quality) blr<tk12/tk12> ZDB-PUB-060503-2; (quality) blr<tm297/tm297> ZDB-PUB-060503-2; 4 more
- bls: (quality) bls<tg306> ZDB-PUB-060503-2
- bnc2: (quality) bnc2<j10e1> ZDB-PUB-060503-2
- bri: (quality) bri<tu269> ZDB-PUB-060503-2; (quality) bri<tj226> ZDB-PUB-060503-2; (quality) bri<tm42c> ZDB-PUB-060503-2; 1 more
- brk: (quality) brk<m452> (AB) ZDB-PUB-060503-2
- brs: (quality) brs<b2> (AB) ZDB-PUB-060503-2
- bru: (quality) bru<tw212d/tw212d> ZDB-PUB-060503-2; (quality) bru<m148> (AB) ZDB-PUB-060503-2
- bry: (quality) bry<tm111> ZDB-PUB-060503-2
- bsk: (quality) bsk<j122e1> ZDB-PUB-060503-2
- bst: (quality) bst<tp223b/tp223b> ZDB-PUB-060503-2
- bum: (quality) bum<tg413> ZDB-PUB-060503-2; (quality) bum<tm127d> ZDB-PUB-060503-2; (quality) bum<to20> ZDB-PUB-060503-2
- cco: (quality) cco<ta87/ta87> ZDB-PUB-060503-2; (quality) cco<ty86b/ty86b> ZDB-PUB-060503-2
- cdc25b (cell division cycle 25B): (decreased amount) cdc25b<cz319/cz319> ZDB-PUB-120928-30; (decreased amount) WT + MO1-cdc25b ZDB-PUB-120928-30; (decreased amount) WT + MO2-cdc25b ZDB-PUB-120928-30
- chrdl2: (quality) chl<j121e3> ZDB-PUB-060503-2; (quality) chl<j121e1> ZDB-PUB-060503-2; (quality) chl<j121e4> ZDB-PUB-060503-2
- chsh: (quality) chsh<j129e1> ZDB-PUB-060503-2
- clx: (quality) clx<tj244/tj244> ZDB-PUB-060503-2
- cml: (quality) cml<j119e1> ZDB-PUB-060503-2
- colec11: (spatial pattern) WT + MO1-colec11 + MO2-colec11 ZDB-PUB-110131-7
- coo: (quality) coo<tw33> ZDB-PUB-060503-2; (quality) coo<tm130f> ZDB-PUB-060503-2
- coro1a: (decreased amount) WT + MO1-coro1a ZDB-PUB-120510-20
- cot: (quality) cot<tv205b/tv205b> ZDB-PUB-060503-2; (quality) cot<tz264/tz264> ZDB-PUB-060503-2
- crb2a: (quality) crb2a<m98/m98> (AB) ZDB-PUB-060503-2; (quality) crb2a<m289/m289> (AB) ZDB-PUB-060503-2; (quality) crb2a<m298> (AB) ZDB-PUB-060503-2; 1 more
- csf1ra: (quality) csf1ra<te220> ZDB-PUB-060503-2; (irregular spatial pattern) csf1ra<j4e2/j4e2> ZDB-PUB-060503-2; (quality) csf1ra<tm236b> ZDB-PUB-060503-2; 17 more
- ctr9: (absent) ctr9<la961/la961> (AB) ZDB-PUB-110316-17; (absent) WT + MO1-ctr9 ZDB-PUB-110316-17
- dad: (quality) dad<m549> (AB) ZDB-PUB-060503-2
- dfd: (quality) dfd<tj241a/tj241a> ZDB-PUB-060503-2
- dgn: (quality) dgn<m372> (AB) ZDB-PUB-060503-2; (quality) dgn<m94> (AB) ZDB-PUB-060503-2
- dhrsx: (quality) dhrsx<j20e1> ZDB-PUB-060503-2
- dim: (quality) dim<te214/te214> ZDB-PUB-060503-2
- dlat: (quality) dlat<m631/m631> (AB) ZDB-PUB-060503-2
- drp: (quality) drp<tr256> ZDB-PUB-060503-2
- ebna1bp2: (quality) ebna1bp2<hi3625aTg> ZDB-PUB-060503-2
- edi: (quality) edi<to255b/to255b> ZDB-PUB-060503-2; (quality) edi<tr276/tr276> ZDB-PUB-060503-2; (quality) edi<tp67b/tp67b> ZDB-PUB-060503-2; 8 more
- ednraa: (mislocalised) ednraa<tj262/tj262> ZDB-PUB-190228-7; (quality) ednraa<tv212> ZDB-PUB-060503-2; (quality) ednraa<tj262> ZDB-PUB-060503-2
- ednrba: (quality) ednrba<b140> (AB) ZDB-PUB-060503-2; (quality) ednrba<j3e988> ZDB-PUB-060503-2; (quality) ednrba<j3e1527> ZDB-PUB-060503-2; 3 more
- eif3g: (quality) eif3g<hi3663Tg> ZDB-PUB-060503-2
- enz: (quality) enz<b431> (AB) ZDB-PUB-060503-2
- exi: (quality) exi<m716> (AB) ZDB-PUB-060503-2
- fad: (quality) fad<tg14/tg14> ZDB-PUB-060503-2; (quality) fad<tm63c/tm63c> ZDB-PUB-060503-2; (quality) fad<tp94c/tp94c> ZDB-PUB-060503-2; 2 more
- fam: (quality) fam<te267> ZDB-PUB-060503-2
- fbxo5: (quality) fbxo5<ti245/ti245> ZDB-PUB-060503-2
- fbxw4: (irregular spatial pattern) fbxw4<dhi2058Tg> ZDB-PUB-060503-2; (irregular spatial pattern) fbxw4<dhiD2Tg> ZDB-PUB-060503-2; (irregular spatial pattern) fbxw4<dhiD1Tg> ZDB-PUB-060503-2
- fet: (quality) fet<ty107> ZDB-PUB-060503-2
- frem2a (FRAS1 related extracellular matrix 2a): (irregular spatial pattern) frem2a<ta90> ZDB-PUB-060503-2
- frks: (quality) frks<th35d/th35d> ZDB-PUB-060503-2
- gdpd3a (glycerophosphodiester phosphodiesterase domain containing 3a): (decreased amount) WT + MO1-gdpd3a ZDB-PUB-120510-20
- ger: (quality) ger<tc11c/tc11c> ZDB-PUB-060503-2
- gja5b: (spatial pattern) gja5b<dtq270/dtq270> ZDB-PUB-120209-9; (spatial pattern) gja5b<t1/t1> ZDB-PUB-120209-9; (quality) gja5b<t1> ZDB-PUB-060503-2; 10 more
- gnat2: (quality) gnat2<w21/w21> (AB) ZDB-PUB-060503-2
- hdac1: (quality) hdac1<hi2628Tg> ZDB-PUB-060503-2; (irregular spatial pattern) hdac1<b382> (AB) ZDB-PUB-060503-2
- hei: (quality) hei<tl225a> ZDB-PUB-060503-2
- hirip3: (decreased amount) WT + MO1-hirip3 ZDB-PUB-120510-20
- hoer: (quality) hoer<m744> (AB) ZDB-PUB-060503-2; (quality) hoer<m274> (AB) ZDB-PUB-060503-2
- ilk: (quality) ilk<m347/m347> (AB) ZDB-PUB-060503-2
- ino80e: (decreased amount) WT + MO1-ino80e ZDB-PUB-120510-20
- ivy: (quality) ivy<tp30/tp30> ZDB-PUB-060503-2; (quality) ivy<tm271a/tm271a> ZDB-PUB-060503-2
- kcnj13: (irregular spatial pattern) kcnj13<tc271d/tc271d> ZDB-PUB-061205-14; (quality) kcnj13<td15> ZDB-PUB-060503-2; (quality) kcnj13<ty7> ZDB-PUB-060503-2; 4 more
- kef: (quality) kef<tf229> ZDB-PUB-060503-2; (quality) kef<ta65b> ZDB-PUB-060503-2
- kita: (quality) kita<te237> ZDB-PUB-060503-2; (quality) kita<th35c> ZDB-PUB-060503-2; (quality) kita<tm18b> ZDB-PUB-060503-2; 12 more
- kitlga: (quality) kitlga<tc244b> ZDB-PUB-060503-2
- lcl: (quality) lcl<ta229d> ZDB-PUB-060503-2
- led: (quality) led<ts32> ZDB-PUB-060503-2
- leo1: (decreased amount) AB + MO1-leo1 ZDB-PUB-120702-4; (decreased amount) leo1<knu6/knu6>; vu12Tg ZDB-PUB-120702-4
- lhx2b: (quality) lhx2b<tv42z/tv42z> ZDB-PUB-060503-2
- lnd: (quality) lnd<tf21a> ZDB-PUB-060503-2
- los: (quality) los<ty85b/ty85b> ZDB-PUB-060503-2
- loxa: (spatial pattern) WT + MO2-loxa ZDB-PUB-080512-9
- ltk: (quality) ltk<ty82> ZDB-PUB-060503-2; (quality) ltk<th219> ZDB-PUB-060503-2; (quality) ltk<tf238c> ZDB-PUB-060503-2; 9 more
- mac: (quality) mac<tj19e> ZDB-PUB-060503-2
- mapk3: (decreased amount) WT + MO5-mapk3 ZDB-PUB-120510-20
- masp1: (spatial pattern) WT + MO1-masp1 + MO2-masp1 ZDB-PUB-110131-7
- mat: (quality) mat<ti280> ZDB-PUB-060503-2
- med12: (irregular spatial pattern) med12<y81/y81> ZDB-PUB-060503-2; (irregular spatial pattern) med12<y82/y82> ZDB-PUB-060503-2
- meox1: (quality) meox1<tm26/tm26> ZDB-PUB-060503-2; (irregular spatial pattern) meox1<tm26/tm26> ZDB-PUB-970210-13
- mib1: (quality) mib1<ta52b/ta52b> ZDB-PUB-060503-2; (quality) mib1<m178/m178> (AB) ZDB-PUB-060503-2; (quality) mib1<m132/m132> (AB) ZDB-PUB-060503-2
- mitfa: (quality) mitfa<b692/b692> ZDB-PUB-060503-2; (decreased amount) mitfa<w2/w2> ZDB-PUB-080218-7; (irregular spatial pattern) mitfa<w2/w2> ZDB-PUB-080218-7; 1 more
- miz: (quality) miz<m293> (AB) ZDB-PUB-060503-2
- mlk: (quality) mlk<tv10/tv10> ZDB-PUB-060503-2; (quality) mlk<te1a/te1a> ZDB-PUB-060503-2; (quality) mlk<tg2/tg2> ZDB-PUB-060503-2
- mpv17: (quality) mpv17<a9> (AB) ZDB-PUB-060503-2
- mrd: (quality) mrd<tn215> ZDB-PUB-060503-2; (quality) mrd<tk68b> ZDB-PUB-060503-2; (quality) mrd<tv41> ZDB-PUB-060503-2; 4 more
- mycbp2: (quality) mycbp2<ts208/ts208> ZDB-PUB-060503-2; (quality) mycbp2<th222/th222> ZDB-PUB-060503-2; (quality) mycbp2<tq213c> ZDB-PUB-060503-2; 12 more
- mylipa: (quality) mir<tm79d/tm79d> ZDB-PUB-060503-2
- ncstn: (quality) ncstn<hi1384Tg> ZDB-PUB-060503-2
- nkl: (quality) nkl<tm40> ZDB-PUB-060503-2
- nob: (quality) nob<tt288/tt288> ZDB-PUB-060503-2
- nsb: (quality) nsb<m556> (AB) ZDB-PUB-060503-2
- nsfb (N-ethylmaleimide-sensitive factor b): (quality) nsfb<hi2869Tg> ZDB-PUB-060503-2
- obn: (quality) obn<j198e1> ZDB-PUB-060503-2
- obs: (quality) obs<to2b> ZDB-PUB-060503-2
- optn (optineurin): (cell projection increased amount) optn<sa143/sa143> ZDB-PUB-141021-3; (decreased perimeter) optn<sa143/sa143> ZDB-PUB-141021-3
- pabpc1a: (quality) pabpc1a<hi3202bTg> ZDB-PUB-060503-2
- pafah1b1a: (morphology) WT + MO2-pafah1b1a ZDB-PUB-090807-21; (morphology) WT + MO1-pafah1b1a ZDB-PUB-090807-21
- pafah1b1b: (morphology) WT + MO1-pafah1b1b ZDB-PUB-090807-21
- paics (phosphoribosylaminoimidazole carboxylase, phosphoribosylaminoimidazole succinocarboxamide synthetase): (quality) paics<hi2688Tg> ZDB-PUB-060503-2
- pal: (quality) pal<m482> (AB) ZDB-PUB-060503-2
- pals1a: (quality) pals1a<m520/m520> (AB) ZDB-PUB-060503-2; (quality) pals1a<m227/m227> (AB) ZDB-PUB-060503-2
- pch: (quality) pch<ts292e/ts292e> ZDB-PUB-060503-2
- pdhb: (quality) pdhb<tp89> ZDB-PUB-060503-2; (quality) pdhb<tc22> ZDB-PUB-060503-2
- pep: (quality) pep<tl23/tl23> ZDB-PUB-060503-2; (quality) pep<th204a/th204a> ZDB-PUB-060503-2
- pet: (quality) pet<tm65> ZDB-PUB-060503-2
- pew: (quality) pew<tm79b> ZDB-PUB-060503-2
- pgu: (quality) pgu<m286> (AB) ZDB-PUB-060503-2; (quality) pgu<m300> (AB) ZDB-PUB-060503-2
- pigk: (quality) pigk<tt261/tt261> ZDB-PUB-060503-2
- pio: (quality) pio<tc276c/tc276c> ZDB-PUB-060503-2; (quality) pio<tb202/tb202> ZDB-PUB-060503-2; (quality) pio<ts41/ts41> ZDB-PUB-060503-2; 2 more
- pkp: (quality) pkp<p48qg> (AB/TU) ZDB-PUB-060503-2
- pkt: (quality) pkt<m288> (AB) ZDB-PUB-060503-2
- pmela: (quality) pmela<th236a> ZDB-PUB-060503-2
- pnk: (quality) pnk<j125e1> ZDB-PUB-060503-2
- pnn: (spatial pattern) WT + MO1-pnn ZDB-PUB-120727-18; (spatial pattern) WT + MO2-pnn ZDB-PUB-120727-18
- poa: (quality) poa<m724> (AB) ZDB-PUB-060503-2
- poc1b: (mislocalised) WT + MO1-poc1b ZDB-PUB-140716-16
- pol: (quality) pol<ti224/ti224> ZDB-PUB-060503-2; (quality) pol<ty32b/ty32b> ZDB-PUB-060503-2; (quality) pol<ty124d/ty124d> ZDB-PUB-060503-2
- ppp4ca (protein phosphatase 4, catalytic subunit a): (decreased amount) WT + MO5-ppp4ca ZDB-PUB-120510-20
- prdm1a: (decreased amount) prdm1a<m805/m805> ZDB-PUB-100929-22; (decreased amount) prdm1a<m805/m805> ZDB-PUB-990824-13
- pri: (quality) pri<j199> ZDB-PUB-060503-2
- prq: (quality) prq<j126e1> ZDB-PUB-060503-2; (quality) prq<j126e2> ZDB-PUB-060503-2
- psenen: (decreased amount) WT + MO1-psenen ZDB-PUB-170314-5; (morphology) WT + MO1-psenen ZDB-PUB-170314-5; (decreased amount) WT + MO2-psenen ZDB-PUB-170314-5
- pun: (quality) pun<tk22/tk22> ZDB-PUB-060503-2; (quality) pun<tl39/tl39> ZDB-PUB-060503-2; (quality) pun<tp219d/tp219d> ZDB-PUB-060503-2; 1 more
- pup: (quality) pup<tm88a/tm88a> ZDB-PUB-060503-2; (quality) pup<tk62/tk62> ZDB-PUB-060503-2; (quality) pup<te256/te256> ZDB-PUB-060503-2; 2 more
- puz: (quality) puz<tp49c/tp49c> ZDB-PUB-060503-2
- qam: (quality) qam<ta81/ta81> ZDB-PUB-060503-2; (quality) qam<tb244c/tb244c> ZDB-PUB-060503-2; (quality) qam<tf208/tf208> ZDB-PUB-060503-2; 3 more
- qua: (quality) qua<tc276a> ZDB-PUB-060503-2; (quality) qua<tg239d> ZDB-PUB-060503-2; (quality) qua<tp72g> ZDB-PUB-060503-2; 3 more
- rcn: (quality) rcn<j128e1> ZDB-PUB-060503-2
- ric: (quality) ric<tb212> ZDB-PUB-060503-2
- rnf41: (spatial pattern) WT + MO1-rnf41 ZDB-PUB-110602-22
- roc: (quality) roc<tc239d/tc239d> ZDB-PUB-060503-2
- rub: (quality) rub<j127e1> ZDB-PUB-060503-2
- sah: (quality) sah<tq251e/tq251e> ZDB-PUB-060503-2
- sbl: (quality) sbl<to4/to4> ZDB-PUB-060503-2
- scarb2a: (quality) scarb2a<hi1463Tg> ZDB-PUB-060503-2
- sel: (quality) sel<j108e1> ZDB-PUB-060503-2
- sff: (quality) sff<cm25> ZDB-PUB-060503-2
- sfpq: (quality) sfpq<m427/m427> (AB) ZDB-PUB-060503-2; (quality) sfpq<tr241/tr241> ZDB-PUB-060503-2
- skr: (quality) skr<cm23> ZDB-PUB-060503-2
- slc12a2 (solute carrier family 12 member 2): (quality) slc12a2<tg414b/tg414b> ZDB-PUB-060503-2
- slc24a5: (quality) slc24a5<m592> (AB) ZDB-PUB-060503-2; (quality) slc24a5<b1/b1> ZDB-PUB-060503-2; (quality) slc24a5<ty213> ZDB-PUB-060503-2; 3 more
- slc45a2: (quality) slc45a2<tm83a> ZDB-PUB-060503-2; (quality) slc45a2<b4> (AB) ZDB-PUB-060503-2; (quality) slc45a2<tr282> ZDB-PUB-060503-2; 6 more
- sll: (quality) sll<tu43/tu43> ZDB-PUB-060503-2
- sltn: (quality) sltn<tg208/tg208> ZDB-PUB-060503-2
- sox10: (spatial pattern) sox10<m241/m241> (AB) ZDB-PUB-970210-23; (quality) sox10<tw2/tw2> ZDB-PUB-060503-2; (irregular spatial pattern) sox10<m241> (AB) ZDB-PUB-060503-2; 3 more
- spe: (quality) spe<tq213a> ZDB-PUB-060503-2
- srmh: (quality) srmh<j118e1> ZDB-PUB-060503-2
- srp: (quality) srp<j123e1> ZDB-PUB-060503-2
- srt: (quality) srt<m136> (AB) ZDB-PUB-060503-2
- stas: (quality) stas<tc21> ZDB-PUB-060503-2; (quality) stas<tm57a> ZDB-PUB-060503-2; (quality) stas<tm245> ZDB-PUB-060503-2; 8 more
- stw: (quality) stw<tw29c/tw29c> ZDB-PUB-060503-2
- sum: (quality) sum<tr6> ZDB-PUB-060503-2
- supt5h (SPT5 homolog, DSIF elongation factor subunit): (quality) supt5h<sk8/sk8> ZDB-PUB-060503-2; (quality) supt5h<fh20> ZDB-PUB-060503-2
- supt6h: (quality) supt6h<m313/m313> (AB) ZDB-PUB-060503-2; (quality) supt6h<hi2505bTg> ZDB-PUB-060503-2; (quality) supt6h<hi1621Tg> ZDB-PUB-060503-2
- tar: (quality) tar<td9> ZDB-PUB-060503-2
- tdo: (quality) tdo<tm267e> ZDB-PUB-060503-2; (quality) tdo<th208> ZDB-PUB-060503-2; (quality) tdo<tv60a> ZDB-PUB-060503-2; 7 more
- tfap2a: (decreased amount) tfap2a<ts213/ts213> ZDB-PUB-101004-38
- thc: (quality) thc<m681> (AB) ZDB-PUB-060503-2
- tin: (quality) tin<tq266a/tq266a> ZDB-PUB-060503-2
- tlcd3ba: (decreased amount) WT + MO1-tlcd3ba ZDB-PUB-120510-20
- tnd: (quality) tnd<tf222c/tf222c> ZDB-PUB-060503-2; (quality) tnd<tl33/tl33> ZDB-PUB-060503-2
- toba: (quality) toba<m65> (AB) ZDB-PUB-060503-2
- tod: (quality) tod<tz262a/tz262a> ZDB-PUB-060503-2
- tp63: (organization quality) tp63<upo501/upo501> ZDB-PUB-190713-3
- trim33: (quality) trim33<tc239b/tc239b> ZDB-PUB-060503-2; (quality) trim33<tc246b/tc246b> ZDB-PUB-060503-2; (quality) trim33<tb222b/tb222b> ZDB-PUB-060503-2; 5 more
- trpm7 (transient receptor potential cation channel, subfamily M, member 7): (quality) trpm7<tz310c> ZDB-PUB-060503-2; (quality) trpm7<j124e1/j124e1> ZDB-PUB-060503-2
- tuba8l3: (decreased amount) tuba8l3<j115e1/j115e1> ZDB-PUB-100811-9; (irregular spatial pattern) tuba8l3<j115e1> ZDB-PUB-060503-2; (irregular spatial pattern) tuba8l3<j115e1/j115e1> ZDB-PUB-100811-9
- twn: (quality) twn<m359> (AB) ZDB-PUB-060503-2
- tyr: (quality) tyr<to1> ZDB-PUB-060503-2; (quality) tyr<tm118> ZDB-PUB-060503-2; (quality) tyr<to102> ZDB-PUB-060503-2; 5 more
- uni: (quality) uni<tn16> ZDB-PUB-060503-2
- unm_b286: (quality) unm_b286<b286> (AB) ZDB-PUB-060503-2
- unm_m106: (irregular spatial pattern) unm_m106<m106> (AB) ZDB-PUB-060503-2
- unm_m121: (irregular spatial pattern) unm_m121<m121> (AB) ZDB-PUB-060503-2
- unm_m142: (quality) unm_m142<m142> (AB) ZDB-PUB-060503-2
- unm_m143: (quality) unm_m143<m143> (AB) ZDB-PUB-060503-2
- unm_m164: (quality) unm_m164<m164> (AB) ZDB-PUB-060503-2
- unm_m179: (quality) unm_m179<m179> (AB) ZDB-PUB-060503-2
- unm_m187: (quality) unm_m187<m187> (AB) ZDB-PUB-060503-2
- unm_m192: (quality) unm_m192<m192> (AB) ZDB-PUB-060503-2
- unm_m197: (quality) unm_m197<m197> (AB) ZDB-PUB-060503-2
- unm_m204: (quality) unm_m204<m204> (AB) ZDB-PUB-060503-2
- unm_m26: (quality) unm_m26<m26> (IND) ZDB-PUB-060503-2
- unm_m261: (quality) unm_m261<m261> (AB) ZDB-PUB-060503-2
- unm_m266: (quality) unm_m266<m266> (AB) ZDB-PUB-060503-2
- unm_m272: (quality) unm_m272<m272> (AB) ZDB-PUB-060503-2
- unm_m279: (quality) unm_m279<m279> (AB) ZDB-PUB-060503-2
- unm_m280: (quality) unm_m280<m280> (AB) ZDB-PUB-060503-2
- unm_m287: (quality) unm_m287<m287> (AB) ZDB-PUB-060503-2
- unm_m324: (quality) unm_m324<m324> (AB) ZDB-PUB-060503-2
- unm_m334: (irregular spatial pattern) unm_m334<m334> (AB) ZDB-PUB-060503-2
- unm_m356: (quality) unm_m356<m356> (AB) ZDB-PUB-060503-2
- unm_m368: (quality) unm_m368<m368> (AB) ZDB-PUB-060503-2
- unm_m374: (quality) unm_m374<m374> (AB) ZDB-PUB-060503-2
- unm_m396: (quality) unm_m396<m396> (AB) ZDB-PUB-060503-2
- unm_m397: (quality) unm_m397<m397> (AB) ZDB-PUB-060503-2
- unm_m398: (quality) unm_m398<m398> (AB) ZDB-PUB-060503-2
- unm_m417: (quality) unm_m417<m417> (AB) ZDB-PUB-060503-2
- unm_m418: (quality) unm_m418<m418> (AB) ZDB-PUB-060503-2
- unm_m446: (irregular spatial pattern) unm_m446<m446> (AB) ZDB-PUB-060503-2
- unm_m449: (irregular spatial pattern) unm_m449<m449> (AB) ZDB-PUB-060503-2
- unm_m455: (quality) unm_m455<m455> (AB) ZDB-PUB-060503-2
- unm_m457: (quality) unm_m457<m457> (AB) ZDB-PUB-060503-2
- unm_m460: (quality) unm_m460<m460> (AB) ZDB-PUB-060503-2
- unm_m464: (quality) unm_m464<m464> (AB) ZDB-PUB-060503-2
- unm_m467: (quality) unm_m467<m467> (AB) ZDB-PUB-060503-2
- unm_m471: (quality) unm_m471<m471> (AB) ZDB-PUB-060503-2
- unm_m500: (quality) unm_m500<m500> (AB) ZDB-PUB-060503-2
- unm_m522: (quality) unm_m522<m522> (AB) ZDB-PUB-060503-2
- unm_m54: (quality) unm_m54<m54> (INDO) ZDB-PUB-060503-2
- unm_m540: (quality) unm_m540<m540> (AB) ZDB-PUB-060503-2
- unm_m571: (quality) unm_m571<m571> (AB) ZDB-PUB-060503-2
- unm_m572: (quality) unm_m572<m572> (AB) ZDB-PUB-060503-2
- unm_m573: (quality) unm_m573<m573> (AB) ZDB-PUB-060503-2
- unm_m589: (quality) unm_m589<m589> (AB) ZDB-PUB-060503-2
- unm_m615: (quality) unm_m615<m615> (AB) ZDB-PUB-060503-2
- unm_m621: (quality) unm_m621<m621> (AB) ZDB-PUB-060503-2
- unm_m652: (quality) unm_m652<m652> (AB) ZDB-PUB-060503-2
- unm_m666: (quality) unm_m666<m666> (AB) ZDB-PUB-060503-2
- unm_m682: (quality) unm_m682<m682> (AB) ZDB-PUB-060503-2
- unm_m693: (quality) unm_m693<m693> (AB) ZDB-PUB-060503-2
- unm_m697: (quality) unm_m697<m697> (AB) ZDB-PUB-060503-2
- unm_m717: (quality) unm_m717<m717> (AB) ZDB-PUB-060503-2
- unm_m722: (quality) unm_m722<m722> (AB) ZDB-PUB-060503-2
- unm_m731: (quality) unm_m731<m731> (AB) ZDB-PUB-060503-2
- unm_m732: (quality) unm_m732<m732> (AB) ZDB-PUB-060503-2
- unm_m741: (quality) unm_m741<m741> (AB) ZDB-PUB-060503-2
- unm_m756: (quality) unm_m756<m756> (AB) ZDB-PUB-060503-2
- unm_m779: (quality) unm_m779<m779> (AB) ZDB-PUB-060503-2
- unm_m783: (quality) unm_m783<m783> (AB) ZDB-PUB-060503-2
- unm_t30763: (quality) unm_t30763<t30763> (TU) ZDB-PUB-060606-1
- unm_t30766: (shape) unm_t30766<t30766> (TU) ZDB-PUB-060606-1
- unm_t30836: (colorless) unm_t30836<t30836> (TU) ZDB-PUB-060606-1
- unm_t31260: (spatial pattern) unm_t31260<t31260> (TU) ZDB-PUB-060606-1
- unm_tc218: (quality) unm_tc218<tc218> ZDB-PUB-060503-2
- unm_tc233b: (quality) unm_tc233b<tc233b> ZDB-PUB-060503-2
- unm_tc249b: (quality) unm_tc249b<tc249b> ZDB-PUB-060503-2
- unm_tc327c: (quality) unm_tc327c<tc327c> ZDB-PUB-060503-2
- unm_te374b: (quality) unm_te374b<te374b> ZDB-PUB-060503-2
- unm_tf241: (quality) unm_tf241<tf241> ZDB-PUB-060503-2
- unm_tg203b: (quality) unm_tg203b<tg203b> ZDB-PUB-060503-2
- unm_tg283c: (quality) unm_tg283c<tg283c> ZDB-PUB-060503-2
- unm_ti201: (quality) unm_ti201<ti201> ZDB-PUB-060503-2
- unm_ti205: (quality) unm_ti205<ti205> ZDB-PUB-060503-2
- unm_tj218: (quality) unm_tj218<tj218> ZDB-PUB-060503-2
- unm_tj266c: (quality) unm_tj266c<tj266c> ZDB-PUB-060503-2
- unm_tk234: (quality) unm_tk234<tk234> ZDB-PUB-060503-2
- unm_tk254b: (quality) unm_tk254b<tk254b> ZDB-PUB-060503-2
- unm_tm107: (quality) unm_tm107<tm107> ZDB-PUB-060503-2
- unm_tm15: (quality) unm_tm15<tm15> ZDB-PUB-060503-2
- unm_tm18c: (quality) unm_tm18c<tm18c> ZDB-PUB-060503-2
- unm_tm90d: (quality) unm_tm90d<tm90d> ZDB-PUB-060503-2
- unm_tm97c: (quality) unm_tm97c<tm97c> ZDB-PUB-060503-2
- unm_to253: (quality) unm_to253<to253> ZDB-PUB-060503-2
- unm_to275a: (quality) unm_to275a<to275a> ZDB-PUB-060503-2
- unm_tq1: (quality) unm_tq1<tq1> ZDB-PUB-060503-2
- unm_tq262a: (quality) unm_tq262a<tq262a> ZDB-PUB-060503-2
- unm_ts236: (quality) unm_ts236<ts236> ZDB-PUB-060503-2
- unm_ts37: (quality) unm_ts37<ts37> ZDB-PUB-060503-2
- unm_tt249: (quality) unm_tt249<tt249> ZDB-PUB-060503-2
- unm_tu235b: (quality) unm_tu235b<tu235b> ZDB-PUB-060503-2
- unm_tu46: (quality) unm_tu46<tu46> ZDB-PUB-060503-2
- unm_tv201: (quality) unm_tv201<tv201> ZDB-PUB-060503-2
- unm_tv49a: (quality) unm_tv49a<tv49a> ZDB-PUB-060503-2
- unm_tw212c: (quality) unm_tw212c<tw212c> ZDB-PUB-060503-2
- unm_tx216: (quality) unm_tx216<tx216> ZDB-PUB-060503-2
- unm_ty105g: (quality) unm_ty105g<ty105g> ZDB-PUB-060503-2
- unm_tz224: (quality) unm_tz224<tz224> ZDB-PUB-060503-2
- unm_tz249: (quality) unm_tz249<tz249> ZDB-PUB-060503-2
- unm_tz284: (quality) unm_tz284<tz284> ZDB-PUB-060503-2
- unm_tz294: (quality) unm_tz294<tz294> ZDB-PUB-060503-2
- unm_tz298: (quality) unm_tz298<tz298> ZDB-PUB-060503-2
- uns: (quality) uns<tp212> ZDB-PUB-060503-2; (quality) uns<tm142> ZDB-PUB-060503-2
- van: (quality) van<ty6d/ty6d> ZDB-PUB-060503-2
- vav2: (quality) vav2<ty127> ZDB-PUB-060503-2; (irregular spatial pattern) vav2<ty127/+> ZDB-PUB-970210-21
- vps18 (VPS18 core subunit of CORVET and HOPS complexes): (quality) vps18<hi2499aTg> ZDB-PUB-060503-2
- wdpcp: (quality) wdpcp<j101e1> ZDB-PUB-060503-2
- wei: (quality) wei<to11/to11> ZDB-PUB-060503-2
- wib: (quality) wib<m384> (AB) ZDB-PUB-060503-2
- wsh: (quality) wsh<tg248a/tg248a> ZDB-PUB-060503-2; (quality) wsh<tm132e/tm132e> ZDB-PUB-060503-2; (quality) wsh<tm141/tm141> ZDB-PUB-060503-2; 1 more
- yob: (quality) yob<ty44d> ZDB-PUB-060503-2; (quality) yob<tk13> ZDB-PUB-060503-2; (quality) yob<tc251> ZDB-PUB-060503-2
- yoc: (quality) yoc<tm86> ZDB-PUB-060503-2
- zwa: (quality) zwa<tp93> ZDB-PUB-060503-2; (quality) zwa<tj213> ZDB-PUB-060503-2

Further genes annotated to more specific terms (195):
adcy5, adgra2, ahcy, akr1b1.1, alkal2a, alx4a, ap3d1, aqp3a, asip1, asip2b, atp7a, bgm, bloc1s1, bmp5, bs, ca14, capzb, cav1, cax1, cdc73, cez, chd7, chm, chy, copa,
copb1, copb2, cpamd8, cplx4a, creb3l2, crhb, csf1a, csf1b, ctbp2a, dga, dharma, dicer1, djm, dmxl2, dtnbp1a, duc, dync1h1, ece2b, edn3b, eif3ea, erbb3b, fbn3, foxd3, fto, fuh,
gal, galcb, galr1a, gart, gbx2, gch2, gdf6a, gja4, glw, gmps, gpatch3, h2az2a, h3-3a, ham, hipk2, hoxa13a, hoxa13b, hps5, hsd3b1, ift122, igfbp7, igsf11, impdh1a, irx1a, itf,
itga3b, jam3b, kap, kif3a, kif5aa, kle, lef1, lmln, lrmda, mchr2b, mdn1, med14, med23, mir1-1, mlpha, mmp17b, mms, mt2, niv, nkx2.4b, noc3l, noto, nrarpa, nrg1, nsfa,
nup88, oca2, ocrl, paf1, pak1, pax3a, pax7a, pcdh10a, pk, pkn2a, pknox1.1, plin6, pogza, polr1a, pomca, prkci, prl, prps1a, psen1, psen2, ptpn11a, ptpn21, rab18b, rad21a, radil,
rb1, ric8b, rnf2, rpgrip1, rtf1, scarb1, scn1lab, scube2, sdc4, serpine3, sf3b1, slc22a7b.1, slc2a11b, smarca4a, smarcc1a, smarcd1, sml, snap29, snp, sox5, sox9b, ste, stim1a, swd, szl,
tfec, tig, tjp1a, tli, ts, tshr, tspan36, tyms, tyrp1a, unm_au6, unm_b1037, unm_b984, unm_m382, unm_m95, unm_mh11, unm_t30242, unm_t30295, unm_t30297, unm_t30684, unm_t30761, unm_t30824, unm_t30981, unm_t31305, unm_t31306, unm_t31307,
unm_t31418, unm_t31482, unm_ta53b, unm_tc319, unm_tg225, unm_th242b, unm_th242f, unm_th276, unm_tl17a, unm_tm143c, unm_tm97d, unm_tn14, unm_to2a, unm_tu227, uvrag, vps11, vps39, vps41, way, woe

Identifier: ZFA:0009090
Synonyms: chromatocyte; chromatophore
Parent terms: is a cell
Child terms with annotated genes: melanocyte (343); pigment cell (sensu Vertebrata) (5); xanthophore (103); iridophore (112); leucophore (2)
